Organism: Mus musculus
Source: MSigDB 2026.2.Mm, GO biological process

Members (74):
Abcg2, Adipoq, App, Arid3c, Bmp4, C1qc, Calca, Casp8, Ccdc39, Cd4, Cebpa, Cebpe, Cflar, Crb1, Csf1, Csf1r, Csf2, Csf3, Diaph3, Eif2ak1, Enpp1, Epsti1, Fabp1, Fadd, Fosl2,
Gab3, Gata2, Gata3, Gba1, Hcls1, Hsf1, Id2, Ifng, Ighe, Il15, Il1rl1, Il33, Il34, Itgam, L3mbtl3, Large1, Lif, Mfsd8, Myd88, Naglu, Ndp, Nfix, Nkx2-3, Npm1, Nr3c1,
Nrros, Plcb1, Prkca, Ptpn2, Qki, Rb1, Ripk1, Ror2, Sirt1, Socs1, Spi1, Spib, Taok3, Tgfb1, Thoc5, Tlr2, Tlr4, Trib1, Tspan2, Ucp2, Vegfa, Vps13a, Vps54, Zbtb46

Gene set: GOBP_MACROPHAGE_DIFFERENTIATION
macrophage differentiation
Exact source: GO:0030225
